# ubiquitin conjugating enzyme activity (GO:0061631)

Organism: Caenorhabditis elegans
Source: WormEnrichr library GO Molecular Function AutoRIF Predicted zscore
Set type: genes predicted for the term from their co-expression with genes already linked to it

Genes (200):
his-72, lsy-2, sld-5, F54D5.5, ubc-3, tres-1, cash-1, C41D11.9, cyk-4, rbm-22, F22B5.10, alg-2, ceh-39, Y37E11AM.2, F28C10.3, vps-72, aho-3, rsp-8, C02F5.13, dpy-30, T07F10.3, lsy-22, snpn-1, inx-3, ttb-1,
sorf-1, atg-18, EEED8.15, Y87G2A.18, T05H4.11, C09E7.4, K04G7.1, T07A9.15, cfz-2, K03H1.7, rsp-2, F53H1.4, lin-26, spat-1, nrd-1, cdc-14, arv-1, rnp-1, mig-14, Y4C6B.1, mom-5, C56E6.2, mog-3, die-1, ZK484.3,
ZK1053.4, lmp-1, jhdm-1, rsp-4, lin-37, top-1, T04H1.5, ztf-11, mei-1, mis-12, lin-53, ZK856.11, memb-1, let-418, gsp-2, snr-1, lin-65, hmg-4, asd-1, egl-26, swsn-9, cdt-1, ham-3, pqn-21, nbet-1,
Y42H9AR.4, mdt-18, T23F11.4, ran-1, spr-3, rpb-7, nrde-3, pola-1, cpsf-4, snrp-3, dpff-1, hcp-6, dhhc-1, ceh-86, F25H2.4, T05H10.4, F33E2.5, tam-1, rsp-3, otub-4, sur-6, fox-1, attf-2, rsp-6, sam-4,
rfc-3, pap-1, ceh-58, eak-7, C06E1.1, ari-1.2, mbk-2, ekl-4, pen-2, C35E7.5, grp-1, fbxc-51, lin-54, glb-26, T23F2.5, swan-1, bet-2, C36B1.14, C01G6.3, pph-6, swsn-6, jmjd-2, adbp-1, mag-1, T20F5.6,
cfim-1, tost-1, arf-1, E02D9.1, C05D9.7, gei-4, cyb-1, cks-1, chdp-1, gnrr-2, hmg-1.2, D2030.8, brc-1, zen-4, lin-66, F59E12.9, mcm-7, swsn-4, flcn-1, cgp-1, sex-1, egl-18, ced-9, taf-10, ceh-38,
bath-9, swsn-7, orc-2, coh-1, htz-1, snfc-5, evl-18, hst-6, hlh-2, mob-4, M02D8.3, hrpa-1, K05C4.7, lido-9, nyn-2, unc-61, sup-17, nfyb-1, sms-2, dib-1, prp-40, let-607, hel-1, epc-1, kin-10,
swsn-1, rtfo-1, sas-6, ash-2, ccr-4, elof-1, C02B10.4, rnp-7, lsd-1, F13C5.2, F52D10.2, ceh-21, cdl-1, pbrm-1, npp-18, hmg-1.1, nova-1, bcl-7, panl-3, saps-1, baz-2, kle-2, F54E7.9, epg-6, mrg-1
